Organism: Homo sapiens
Source: miEAA, miRTarBase mature

microRNAs (34):
hsa-miR-100-3p, hsa-miR-122-3p, hsa-miR-1281, hsa-miR-1304-5p, hsa-miR-197-3p, hsa-miR-1976, hsa-miR-2276-3p, hsa-miR-2467-5p, hsa-miR-3188, hsa-miR-320a-3p, hsa-miR-320b, hsa-miR-320c, hsa-miR-320d, hsa-miR-3929, hsa-miR-3975, hsa-miR-425-5p, hsa-miR-4279, hsa-miR-4429, hsa-miR-4478, hsa-miR-4485-5p, hsa-miR-4722-3p, hsa-miR-4740-3p, hsa-miR-485-5p, hsa-miR-6727-3p, hsa-miR-6747-3p,
hsa-miR-6765-5p, hsa-miR-6778-3p, hsa-miR-6816-3p, hsa-miR-6819-3p, hsa-miR-6877-3p, hsa-miR-6884-5p, hsa-miR-8080, hsa-miR-9-3p, hsa-miR-941

microRNA set: CKS1B
